# PMC5406893-13073 2017 429 MOESM4 ESM.xlsx-Sheet1-Table 1 20 Gene AKT Signature AKT1

Organism: Homo sapiens
Source: Enrichr library Rummagene kinases
Set type: gene sets mined from supplementary tables of open-access papers
Resource: https://rummagene.com/

Genes (729):
ABCA1, ABCB1, ABCG1, ABHD3, ABHD4, ABTB2, ACKR3, ACP7, ACSL1, ACTBL2, ADAM8, ADGRF1, ADM, ADM2, AGR2, AIMP2, AKAP12, AKT1, ALDH1A3, ALDH1B1, ALDH1L2, ALOXE3, ALPG, ALPI, ALPP,
AMOT, ANGPTL4, ANGPTL7, ANKRD1, ANO1, ANPEP, ANXA6, APCDD1, APOA1, AQP5, ARC, ARHGAP19, ARHGAP24, ARHGAP25, ARRDC4, ASAP3, ASNS, ASPRV1, ATF3, ATG16L1, ATOH8, ATP12A, B3GNT2, B3GNT3, BAD,
BAG3, BAMBI, BBC3, BBOX1, BCO2, BCORL1, BEX1, BEX2, BHLHA15, BID, BIRC3, BMF, BMP2, BMP4, BMP5, BMP6, BOLA3, BPGM, BRD3, BST2, CA2, CA6, CA9, CACHD1, CACYBP,
CALB1, CALB2, CALHM5, CARD11, CCDC117, CCL2, CCL20, CCL24, CCL26, CCL28, CCN2, CCN5, CCNA1, CCNB1, CCNE1, CD180, CD24, CD248, CD55, CDC20, CDC6, CDK4, CDSN, CDT1, CEACAM1,
CEACAM5, CEACAM6, CEACAM7, CEMIP, CEMIP2, CES3, CFB, CGAS, CHAC1, CHCHD3, CHORDC1, CHRNA9, CHST5, CHST6, CITED2, CKS2, CLDN10, CLDN4, CLDN7, CLEC2D, CLTRN, CLU, CMC2, CMKLR2, CMSS1,
CNFN, CNNM3, COA4, COA7, COBLL1, COL1A1, COQ2, COQ8A, CORO6, COTL1, CRELD2, CRHR1, CRTAM, CRYAB, CSGALNACT2, CSRP2, CTH, CXCL1, CXCL12, CXCL17, CXCL2, CXCL3, CXCL5, CXCL6, CXCR1,
CYB5B, CYB5R2, CYCS, CYFIP2, CYLD, CYP1B1, CYP4F22, CYRIA, DAB2, DACT1, DAPK1, DCLK1, DCLRE1B, DCTPP1, DDIAS, DDIT3, DDR2, DEDD2, DEPP1, DERL3, DHRS9, DIO2, DIO3, DKK1, DLC1,
DLL1, DLX3, DNAJA1, DNAJA4, DNAJB1, DNAJB4, DNAJB9, DNAJC3, DNAJC6, DNER, DUSP1, DUSP2, DUSP5, DUSP6, DUSP8, EDN1, EDNRA, EEF1A2, EFNA5, EGFL6, EGFLAM, EGFR, EGLN3, EGR1, EGR3,
ELF3, ELK3, EMP1, ENDOU, ENGASE, EPGN, EPHA3, EPHA4, EPSTI1, ERBB2, ERG28, ERO1B, ERRFI1, ESR1, ETS1, ETV1, ETV5, EVA1A, EVA1C, FAM216A, FAM25A, FAM25C, FAM25G, FBXO16, FBXO32,
FBXW10, FBXW10B, FBXW7, FDXR, FERMT1, FERMT3, FGF1, FIBCD1, FICD, FIGN, FILIP1L, FKBP4, FLNC, FNIP2, FOS, FOSB, FOSL2, FOXQ1, FSTL4, G0S2, GAB2, GAB4, GABRA2, GABRE, GAL,
GAPDH, GASK1B, GBP1, GBP2, GBP3, GCNT2, GDF15, GDF5, GDF6, GDNF, GJB2, GJB4, GLCCI1, GLRX, GM2A, GPATCH4, GPRC5A, GRAMD2A, GRB7, GREM1, GRHL3, GSDMC, GSR, GUCY1B1, HAS2,
HBEGF, HERPUD1, HID1, HMGA2, HMOX1, HPSE, HS6ST1, HSD17B11, HSP90AA1, HSP90AA4P, HSP90B1, HSP90B2P, HSPA1A, HSPA1B, HSPA5, HSPA8, HSPB2, HSPB3, HSPB8, HSPD1, HSPE1, HSPH1, HYAL1, HYOU1, ICAM1,
ID2, ID4, IER3, IER5, IFI27, IFI27L1, IFI27L2, IFI44L, IFIT1, IFIT1B, IFITM1, IFITM10, IFITM3, IFRD1, IGF1R, IGFBP3, IGFBP5, IGSF23, IL17C, IL17RB, IL23A, IL33R, IL34, IL6R, IL7R,
INHBA, INPPL1, INSR, IRAK2, IRF1, ISCA1, ISG20, ITGA2, ITGB3, ITGB7, IVL, KANK4, KCNJ15, KCNJ5, KCNN4, KIT, KLF2, KLHDC7B, KLHL24, KLK6, KMO, KRAS, KRT18, KRT23, KRT4,
KRT80, KRT81, KRT85, KRT86, LAMP3, LBH, LCE1B, LCE1C, LCE1E, LCE3A, LCE3B, LCE3C, LCE3D, LCE3E, LCN10, LCN2, LGR5, LHFPL2, LIF, LIMCH1, LINC02210-CRHR1, LIX1L, LOXL4, LRAT, LRRC56,
LRRC8C, LRRN1, LSM2, LTF, LXN, LY6D, LY6H, LY6K, LYAR, LYPD5, LYRM4, LZTS1, MAFF, MAL, MALL, MAOA, MAP1B, MAP2K3, MAP3K14, MAP3K7CL, MARVELD3, MBLAC2, MCM5, MCTP1, MGARP,
MGAT4A, MICA, MICB, MITF, MMACHC, MMP3, MMP7, MORC4, MPV17L2, MRPL12, MRPS12, MRPS2, MT1X, MT2A, MTSS2, MTUS1, MYL9, MYO18B, MYO5C, NAP1L2, NATD1, NAV2, NAV3, NCF2, NECAB2,
NEFL, NEFM, NEK6, NETO2, NFKBID, NFKBIZ, NGEF, NIFK, NIP7, NKD2, NME1, NME4, NOCT, NOP16, NOTCH1, NPM1, NPTX1, NTN1, NTSR1, NUCB2, NUCLEOLIN, NYNRIN, ODAPH, ODC1, OGFRL1,
OLFM4, OPCML, ORC6, OSR1, OTUD1, OXTR, PADI1, PAICS, PAQR5, PAQR7, PARP9, PCDH19, PCGF3, PCK2, PCYOX1L, PDGFB, PDIA4, PDK1, PDK4, PDSS1, PDZD2, PDZK1IP1, PEG10, PER1, PER3,
PGF, PGGHG, PI15, PIK3C2B, PIK3R3, PITPNC1, PKIB, PLA2G4C, PLA2G4E, PLA2G7, PLAU, PLAUR, PLD6, PLEKHA6, PLEKHS1, PLK2, PLLP, PLSCR4, PMM2, PMP22, PNLDC1, PNMA2, POLR3G, POLR3H, POLR3K,
PPAT, PPBP, PPIF, PPP1R15A, PPP1R3C, PRADC1, PRDM1, PRDM8, PRMT3, PROM1, PRPS1, PRR9, PRSS22, PSAT1, PSG1, PSG3, PSG4, PSG6, PSG7, PSG8, PSG9, PTAFR, PTGES, PTPN22, PTPRE,
PTX3, PWWP3B, PYCR3, RAB30, RAC2, RAD23A, RAD51AP1, RAF1, RAPH1, RARB, RASA3, RASD1, RASD2, RASSF6, RASSF8, RB1CC1, RBBP8, RECK, RFC3, RFLNB, RGS2, RHCG, RHOB, RLBP1, RND1,
ROBO4, RORB, RPP40, RRAD, RRM2, RRP9, RRS1, RTKN2, RUBCNL, RUVBL1, RWDD2B, S100A1, S100A4, S100A7, S100A7A, S100A7P3, S100A9, SAA1, SAA2, SACK1A, SAMD11, SATB1, SBSN, SBSPON, SCNN1G,
SDF2L1, SDR16C5, SEL1L, SEMA5B, SEMA6C, SERPINB1, SERPINB13, SERPINB2, SERPINB3, SERPINB4, SESN2, SFRP1, SGPP2, SH2D2A, SH3BGR, SHC4, SHF, SLC10A6, SLC16A14, SLC16A9, SLC1A1, SLC25A10, SLC25A15, SLC26A9, SLC27A2,
SLC2A12, SLC30A10, SLC34A2, SLC35D4, SLC47A1, SLC47A2, SLC5A1, SLC7A11, SLC8B1, SLC9A2, SLCO4A1, SLIT2, SMO, SMOX, SNTB1, SNX9, SOCS1, SOCS3, SOD2, SORD, SOSTDC1, SOWAHB, SOX6, SOX8, SPINK1,
SPINK6, SPP1, SPRR1A, SPRR2A, SPRR2B, SPRR2D, SPRR2E, SPRR2F, SPRR2G, SPRR3, SPRY2, SPRY4, SPX, SREK1IP1, SRM, SRMS, SRRM3, SSBP2, SSR3, SSTR1, ST6GALNAC5, STARD13, STC1, STC2, STEAP4,
STIP1, STON1, STON1-GTF2A1L, STRA6, SULT2B1, SYBU, SYNE3, SYNM, SYT12, SYTL2, SYTL5, TAGLN3, TCF4, TENM2, TENT5B, TFAP4, TGFA, TGM2, THEM4, TIAM2, TIPIN, TLR1, TLR2, TMCC2, TMCC3,
TMED2, TMEM121, TMEM158, TMEM163, TMEM45B, TMEM50B, TMPRSS4, TNFAIP2, TNFRSF11B, TNFSF14, TNNI2, TNS3, TOMM20, TOMM5, TP73, TRAFD1, TRIM6, TRPV3, TSPYL2, TTC9, TTYH2, TUBA1B, TUBA1C, UBALD2, UBB,
UBC, UFSP1, ULBP1, ULBP2, ULBP3, ULK1, UQCC3, USH1G, USP2, VAV3, VGLL3, VIM, WARS1, WDHD1, WFDC3, WHRN, WNT4, WNT7A, WNT7B, WNT9A, ZC3H12A, ZDHHC14, ZFAND2A, ZNF217, ZNF488,
ZNF593, ZNF608, ZNF711, ZPLD1

Study: PMC5406893
